Organism: Homo sapiens
Source: miEAA, Published Diseases mature

microRNAs (112):
hsa-miR-106a-3p hsa-miR-106a-5p hsa-miR-10b-3p hsa-miR-1202 hsa-miR-1203 hsa-miR-1207-5p hsa-miR-1208 hsa-miR-122-3p hsa-miR-1233-3p hsa-miR-1234-3p hsa-miR-124-3p hsa-miR-1245a hsa-miR-1266-5p hsa-miR-127-5p hsa-miR-1272 hsa-miR-1283 hsa-miR-1285-3p hsa-miR-129-1-3p hsa-miR-1291 hsa-miR-1305 hsa-miR-130a-5p hsa-miR-136-3p hsa-miR-139-5p hsa-miR-1471 hsa-miR-149-3p
hsa-miR-152-3p hsa-miR-155-3p hsa-miR-15a-3p hsa-miR-17-3p hsa-miR-18a-5p hsa-miR-1912-3p hsa-miR-192-3p hsa-miR-196a-3p hsa-miR-200a-3p hsa-miR-208b-3p hsa-miR-20a-3p hsa-miR-20a-5p hsa-miR-216a-5p hsa-miR-216b-5p hsa-miR-217-5p hsa-miR-24-1-5p hsa-miR-24-2-5p hsa-miR-298 hsa-miR-300 hsa-miR-301a-3p hsa-miR-302d-5p hsa-miR-31-3p hsa-miR-31-5p hsa-miR-32-5p hsa-miR-320a-3p
hsa-miR-320b hsa-miR-320c hsa-miR-320d hsa-miR-324-3p hsa-miR-330-3p hsa-miR-339-3p hsa-miR-33a-5p hsa-miR-33b-5p hsa-miR-342-3p hsa-miR-34a-3p hsa-miR-363-5p hsa-miR-423-5p hsa-miR-448 hsa-miR-450b-5p hsa-miR-452-3p hsa-miR-455-3p hsa-miR-488-5p hsa-miR-489-3p hsa-miR-491-3p hsa-miR-508-5p hsa-miR-509-3-5p hsa-miR-509-5p hsa-miR-512-5p hsa-miR-515-5p hsa-miR-518b
hsa-miR-518d-5p hsa-miR-518e-5p hsa-miR-519b-5p hsa-miR-520c-5p hsa-miR-520d-5p hsa-miR-522-5p hsa-miR-532-3p hsa-miR-545-5p hsa-miR-548c-3p hsa-miR-548o-3p hsa-miR-548p hsa-miR-556-5p hsa-miR-564 hsa-miR-568 hsa-miR-574-3p hsa-miR-575 hsa-miR-582-3p hsa-miR-589-5p hsa-miR-590-5p hsa-miR-600 hsa-miR-603 hsa-miR-606 hsa-miR-607 hsa-miR-621 hsa-miR-627-5p
hsa-miR-639 hsa-miR-646 hsa-miR-675-5p hsa-miR-744-3p hsa-miR-744-5p hsa-miR-767-5p hsa-miR-885-3p hsa-miR-889-3p hsa-miR-891a-5p hsa-miR-93-3p hsa-miR-934 hsa-miR-96-3p

microRNA set: acute myocardial infarction downregulated
